Cell type: Endocardial cells, Sinus node
Species: Mus musculus
Database: singleCellBase
Papers: Quantitative proteomics and single-nucleus transcriptomics of the sinus node elucidates the foundation of cardiac pacemaking
Tissue: Sinus node

Markers, PMID 31253831 (1):
- Npr3 Cdh13 Eng Hmcn1 Gmds
